Organism: Homo sapiens
Source: Enrichr library GTEx Tissues V8 2023
Set type: genes expressed above or below average in a tissue or tissue sample
Resource: https://gtexportal.org/home/

Up-regulated or higher (100):
FLT3 PPFIA4 CPLX4 SRRM4 KCNAB3 CHD7 ZIC4 SLC35F4 CARMIL3 SLC22A31 CNPY1 DISP2 SLC6A7 TRIM9 MEGF11 ZNF337 LDLRAP1 GRIN2C ZNF382 SKOR1 TMEM120B LCN8 LHX1 TRIM67 ADAM22
ZIC5 COL27A1 KCNT1 PPIP5K1 ARHGEF33 CLVS2 CECR2 MAP1LC3B2 TMEM266 OR1F1 SRGAP2 AMER3 TAS2R14 ERVV-1 MTBP CBLN1 GPR137C ZNF493 FAT2 BLACAT1 EN2 KCNC1 RAB37 SRGAP2B STRC
EPB41 RUFY2 RASGEF1C RNF112 ANKRD6 PLEKHD1 GRM4 ZIC3 GLCE WSCD2 PVALB CLK4 SRRM3 TENM1 PAX6 FGF3 KCNK9 KLHL3 SHF GRID2IP MMP24 GRID2 CKMT1B TRANK1 TRIM11
MDGA1 NREP SPIN2A MTCL1 ALS2 XKR7 ZFYVE28 OTX2 CACNA1A PCLO STXBP5L CCDC175 SSTR4 MTCL2 KCND1 PRSS51 CACNA1G ADAM11 ZP2 CBLN3 DHDDS GRIK2 TFAP2E GRM1 SCN2A

Gene list: Brain - Cerebellum Female 30-39
